Gene set: PMC6122955-elife-33947-supp2.xlsx-HNF1A Activated Bound survival-HNF1A-upregulated And -Bound Genes Association Between Gene Expression And Survival In TCGA PAAD Tumors - Related To Figure 7E HNF1A
Species: Homo sapiens
Database: Enrichr library Rummagene transcription factors
Study: PMC6122955
Set type: gene sets mined from supplementary tables of open-access papers
Resource: https://rummagene.com/

Genes (149):
- CEACAM6 (CEA cell adhesion molecule 6)
- HSPG2 (heparan sulfate proteoglycan 2)
- HS3ST1 (heparan sulfate-glucosamine 3-sulfotransferase 1)
- DUSP5 (dual specificity phosphatase 5)
- GCNT3 (glucosaminyl (N-acetyl) transferase 3, mucin type)
- TOX3 (TOX high mobility group box family member 3)
- AHR (aryl hydrocarbon receptor)
- RHOF (ras homolog family member F, filopodia associated)
- CEP126 (centrosomal protein 126)
- NIPAL1 (NIPA like domain containing 1)
- KLF3 (KLF transcription factor 3)
- CEACAM5 (CEA cell adhesion molecule 5)
- BCAS1 (brain enriched myelin associated protein 1)
- EPCAM (epithelial cell adhesion molecule)
- IGFBP1 (insulin like growth factor binding protein 1)
- MYO6 (myosin VI)
- MYH15 (myosin heavy chain 15)
- PIK3CG (phosphatidylinositol-4,5-bisphosphate 3-kinase catalytic subunit gamma)
- PCSK5 (proprotein convertase subtilisin/kexin type 5)
- SERPINA3 (serpin family A member 3)
- HAVCR1 (hepatitis A virus cellular receptor 1)
- KLF5 (KLF transcription factor 5)
- VNN1 (vanin 1)
- LGALS3 (galectin 3)
- B3GNT5 (UDP-GlcNAc:betaGal beta-1,3-N-acetylglucosaminyltransferase 5)
- EPB41L1 (erythrocyte membrane protein band 4.1 like 1)
- PSG1 (pregnancy specific beta-1-glycoprotein 1)
- IRS2 (insulin receptor substrate 2)
- ANXA4 (annexin A4)
- ITGA6 (integrin subunit alpha 6)
- NMUR2 (neuromedin U receptor 2)
- INAVA (innate immunity activator)
- ARL14 (ARF like GTPase 14)
- TESC (tescalcin)
- CCDC198 (coiled-coil domain containing 198)
- GPR87 (G protein-coupled receptor 87)
- EHF (ETS homologous factor)
- CEACAM1 (CEA cell adhesion molecule 1)
- KIF13B (kinesin family member 13B)
- TMEM144 (transmembrane protein 144)
- IFNAR2 (interferon alpha and beta receptor subunit 2)
- EDN1 (endothelin 1)
- CXCL2 (C-X-C motif chemokine ligand 2)
- CTAGE6 (CTAGE family member 6)
- FAM135A (family with sequence similarity 135 member A)
- MTMR11 (myotubularin related protein 11)
- EEPD1 (endonuclease/exonuclease/phosphatase family domain containing 1)
- HSD17B2 (hydroxysteroid 17-beta dehydrogenase 2)
- SFR1 (SWI5 dependent homologous recombination repair protein 1)
- LGALS4 (galectin 4)
- CLMP (CXADR like cell adhesion molecule)
- SLC22A3 (solute carrier family 22 member 3)
- LRRC1 (leucine rich repeat containing 1)
- LAMC2 (laminin subunit gamma 2)
- ABHD17C (abhydrolase domain containing 17C, depalmitoylase)
- SQOR (sulfide quinone oxidoreductase)
- ZNF438 (zinc finger protein 438)
- ITGB6 (integrin subunit beta 6)
- FERMT1 (FERM domain containing kindlin 1)
- GPX2 (glutathione peroxidase 2)
- CD55 (CD55 molecule (Cromer blood group))
- AGR2 (anterior gradient 2, protein disulphide isomerase family member)
- FGD4 (FYVE, RhoGEF and PH domain containing 4)
- BCL10 (BCL10 immune signaling adaptor)
- CTAGE8 (CTAGE family member 8)
- HKDC1 (hexokinase domain containing 1)
- CDH17 (cadherin 17)
- RBM47 (RNA binding motif protein 47)
- DAPK1 (death associated protein kinase 1)
- LIMA1 (LIM domain and actin binding 1)
- NR5A2 (nuclear receptor subfamily 5 group A member 2)
- NR0B2 (nuclear receptor subfamily 0 group B member 2)
- DSG2 (desmoglein 2)
- ALDH1A3 (aldehyde dehydrogenase 1 family member A3)
- SEMA4B (semaphorin 4B)
- DHRS9 (dehydrogenase/reductase 9)
- PSG8 (pregnancy specific beta-1-glycoprotein 8)
- CXCL1 (C-X-C motif chemokine ligand 1)
- KIAA0040 (KIAA0040)
- STEAP1 (STEAP family member 1)
- GDA (guanine deaminase)
- CTAGE1 (cutaneous T cell lymphoma-associated antigen 1)
- INSC (INSC spindle orientation adaptor protein)
- PSG3 (pregnancy specific beta-1-glycoprotein 3)
- CYP24A1 (cytochrome P450 family 24 subfamily A member 1)
- PERP (p53 apoptosis effector related to PMP22)
- KCNK1 (potassium two pore domain channel subfamily K member 1)
- CHMP2B (charged multivesicular body protein 2B)
- HNF4A (hepatocyte nuclear factor 4 alpha)
- PROSER2 (proline and serine rich 2)
- MIA2 (MIA SH3 domain ER export factor 2)
- SAMD5 (sterile alpha motif domain containing 5)
- ANXA10 (annexin A10)
- ARHGEF10L (Rho guanine nucleotide exchange factor 10 like)
- UPK1B (uroplakin 1B)
- STEAP2 (STEAP2 metalloreductase)
- OAS1 (2'-5'-oligoadenylate synthetase 1)
- CCL20 (C-C motif chemokine ligand 20)
- PAQR8 (progestin and adipoQ receptor family member 8)
- PPP1R13B (protein phosphatase 1 regulatory subunit 13B)
- CXCL3 (C-X-C motif chemokine ligand 3)
- ANKRD22 (ankyrin repeat domain 22)
- FAM3C (FAM3 metabolism regulating signaling molecule C)
- CTTNBP2NL (CTTNBP2 N-terminal like)
- ADGRG6 (adhesion G protein-coupled receptor G6)
- CYP3A5 (cytochrome P450 family 3 subfamily A member 5)
- FGD6 (FYVE, RhoGEF and PH domain containing 6)
- CTSE (cathepsin E)
- STEAP1B (STEAP family member 1B)
- PSG4 (pregnancy specific beta-1-glycoprotein 4)
- CHKA (choline kinase alpha)
- COL17A1 (collagen type XVII alpha 1 chain)
- DPP4 (dipeptidyl peptidase 4)
- CTAGE9 (CTAGE family member 9)
- PARD6B (par-6 family cell polarity regulator beta)
- LRATD2 (LRAT domain containing 2)
- ELF3 (E74 like ETS transcription factor 3)
- PKN2 (protein kinase N2)
- CTAGE4 (CTAGE family member 4)
- GALNT5 (polypeptide N-acetylgalactosaminyltransferase 5)
- TRNP1 (TMF1 regulated nuclear protein 1)
- CEACAM7 (CEA cell adhesion molecule 7)
- TM4SF4 (transmembrane 4 L six family member 4)
- SHROOM3 (shroom family member 3)
- MAL2 (mal, T cell differentiation protein 2)
- MANSC1 (MANSC domain containing 1)
- PRELID2 (PRELI domain containing 2)
- CXADR (CXADR cell adhesion molecule)
- LAMB3 (laminin subunit beta 3)
- SLC37A1 (solute carrier family 37 member 1)
- MBOAT1 (membrane bound glycerophospholipid O-acyltransferase 1)
- WWC1 (WW and C2 domain containing 1)
- PLEKHA1 (pleckstrin homology domain containing A1)
- BCL2L15 (BCL2 like 15)
- LMO7 (LIM domain 7)
- ADRB1 (adrenoceptor beta 1)
- PSG6 (pregnancy specific beta-1-glycoprotein 6)
- ARHGAP42 (Rho GTPase activating protein 42)
- FLRT3 (fibronectin leucine rich transmembrane protein 3)
- DLG3 (discs large MAGUK scaffold protein 3)
- CTAGE15 (CTAGE family member 15)
- CPM (carboxypeptidase M)
- PLA2R1 (phospholipase A2 receptor 1)
- PSG7 (pregnancy specific beta-1-glycoprotein 7)
- PSG9 (pregnancy specific beta-1-glycoprotein 9)
- IL20RA (interleukin 20 receptor subunit alpha)
- SLC16A5 (solute carrier family 16 member 5)
- PLS1 (plastin 1)
- KCNK5 (potassium two pore domain channel subfamily K member 5)
